# CORVET complex

Organism: Homo sapiens
Source: HGNC gene groups

The CORVET tethering complex regulates early-endosomal tethering and shares several subunits with the HOPS complex that regulates late endosomal tethering. VPS11 acts as a molecular switch that binds either the CORVET complex specific TGFBRAP1, or HOPS specific VPS39/RILP thereby allowing selective targeting of these tethering complexes to early- or late endosomes to time fusion events in the endo/lysosomal pathway. References: PMID:26463206, PMID:25266290, PMID:25750764.

Members (6):
- TGFBRAP1 (transforming growth factor beta receptor associated protein 1)
- VPS11 (VPS11 core subunit of CORVET and HOPS complexes)
- VPS16 (VPS16 core subunit of CORVET and HOPS complexes)
- VPS18 (VPS18 core subunit of CORVET and HOPS complexes)
- VPS33A (VPS33A core subunit of CORVET and HOPS complexes)
- VPS8 (VPS8 subunit of CORVET complex)

Identifier: HGNC group 1532
Parent terms: subgroup of VPS-C complexes
